GO term: cell adhesion mediated by integrin
Species: Rattus norvegicus
Database: Gene Ontology annotations
Description: The attachment of a cell, either to another cell or to an underlying substrate such as the extracellular matrix, via an integrin, a heterodimeric adhesion receptor formed by the non-covalent association of particular alpha and beta subunits.
Identifier: GO:0033627
Synonyms: cell adhesion mediated by integrin complex
Parent terms: is a cell adhesion
Child terms with annotated genes: cell-cell adhesion mediated by integrin (19)
Aspect: biological process
Evidence codes: IBA biological aspect of ancestor; IEA electronic annotation; IGI genetic interaction; ISO sequence orthology; ISS sequence or structural similarity

Genes annotated directly (10):
- Itgb3 (integrin subunit beta 3): involved in, IBA; IEA; ISO
- Itgb1 (integrin subunit beta 1): involved in, IGI with P2ry12 (part of cellular response to ATP; occurs in microglial cell) PMID:20091784; ISS; IBA; ISO
- Itgb2 (integrin subunit beta 2): involved in, IBA; IEA; ISO
- Ccn3 (cellular communication network factor 3): involved in, ISS; ISO
- Ext1 (exostosin glycosyltransferase 1): acts upstream of or within, ISO
- Icam1 (intercellular adhesion molecule 1): acts upstream of or within, ISO
- Itgb6 (integrin subunit beta 6): involved in, ISS; IBA; IEA; ISO
- Sned1 (sushi, nidogen and EGF-like domains 1): involved in, ISS; ISO
- Mmrn1 (multimerin 1): involved in, IBA; IEA; ISO
- Itga6 (integrin subunit alpha 6): acts upstream of or within, ISO

Genes annotated directly: involved in, IEA; ISO (9):
Col16a1, Emilin1, Fbn1, Fyb2, Icam2, Itga2, Itga5, Itgal, Itgav

Genes annotated directly: involved in, IBA (4):
- Itgbl1 (integrin subunit beta like 1)
- Itgb7 (integrin subunit beta 7)
- Itgb8 (integrin subunit beta 8)
- Itgb4 (integrin subunit beta 4)

Genes annotated directly: involved in, ISO (4):
Adam17 Adam9 Itga11 Vtn

Further genes annotated to more specific terms (11):
- Icam4 (intercellular adhesion molecule 4, Landsteiner-Wiener blood group)
- Icam5 (intercellular adhesion molecule 5)
- Itga2b (integrin subunit alpha 2b)
- Itga4 (integrin subunit alpha 4)
- Itgad (integrin subunit alpha D)
- Itgam (integrin subunit alpha M)
- Itgax (integrin subunit alpha X)
- L1cam (L1 cell adhesion molecule)
- Npnt (nephronectin)
- Plpp3 (phospholipid phosphatase 3)
- Vcam1 (vascular cell adhesion molecule 1)
